histone H3K9 methyltransferase activity
Macaca mulatta, Gene Ontology annotations

Catalysis of the reaction: S-adenosyl-L-methionine + histone H3 L-lysine (position 9) = S-adenosyl-L-homocysteine + histone H3 N6-methyl-L-lysine (position 9). This reaction is the addition of up to three methyl groups to the lysine residue at position 9 of the histone H3 protein.

Identifier: GO:0046974
Synonyms: histone H3K9 methylase activity; histone lysine N-methyltransferase activity (H3-K9 specific); histone methylase activity (H3-K9 specific); histone methyltransferase activity (H3-K9 specific); histone-H3K9 methyltransferase activity
Parent terms: is a protein-lysine N-methyltransferase activity; is a histone H3 methyltransferase activity
Child terms with annotated genes: histone H3K9me2 methyltransferase activity (4); histone H3K9 monomethyltransferase activity (4); histone H3K9 trimethyltransferase activity (3)
Aspect: molecular function
Evidence codes: IBA biological aspect of ancestor; IEA electronic annotation

Genes annotated directly (1):
- EHMT2 (euchromatic histone lysine methyltransferase 2): enables, IBA; IEA

Genes annotated directly: enables, IEA; IBA (5):
EHMT1, SUV39H2, SETDB2, SUV39H1, SETDB1

Genes annotated directly: enables, IEA (5):
ASH1L PRDM16 PRDM2 PRDM8 SETD5
